# arthrogryposis multiplex congenita-6

Organism: Xenopus tropicalis
Source: Alliance of Genome Resources disease annotations
Evidence codes: IEA electronic annotation

An arthrogryposis multiplex congenita characterized by congenital joint contractures, dysmorphic facial features, distal skeletal anomalies with clenched hands and clubfeet, and edema with fetal hydrops and that has material basis in homozygous or compound heterozygous mutation in the NEB gene on chromosome 2q23.

Associated genes (1):
- neb (nebulin): implicated via orthology, IEA based on NEB (Hsa)

Identifier: DOID:0070336
Synonyms: AMC6
Parent terms: is a arthrogryposis multiplex congenita
